Organism: Arabidopsis thaliana
Source: Gene Ontology annotations
Aspect: biological process
Evidence codes: IBA biological aspect of ancestor; IEA electronic annotation; TAS traceable author statement

Genes annotated directly (4):
- AT2G34590 (Transketolase family protein): involved in, IBA
- LPD1 (lipoamide dehydrogenase 1): acts upstream of or within, TAS PMID:11056213
- LTA2 (2-oxoacid dehydrogenases acyltransferase family protein): acts upstream of or within, TAS PMID:10364395 | involved in, IEA
- PDH-E1 BETA (pyruvate dehydrogenase E1 beta): involved in, IBA

Genes annotated directly: involved in, IEA; IBA (4):
E1 ALPHA, IAR4, MAB1, PDH-E1 ALPHA

Genes annotated directly: involved in, IEA (4):
EMB3003, AT3G13930, AT1G54220, LTA3

GO term: pyruvate decarboxylation to acetyl-CoA
The chemical reactions and pathways resulting in the formation of acetyl-CoA from pyruvate.  In most organisms, this pathway links glycolysis to the TCA cycle, by a series of three reactions carried out by a multisubunit complex called the 'pyruvate dehydrogenase complex', even though pyruvate dehydrogenase activity describes only one of those reactions. The combination of the three reactions can be summarized as: pyruvate + coenzyme A + NAD+ -> acetyl-CoA + CO2 + NADH.
Identifier: GO:0006086
Synonyms: acetyl-CoA anabolism from pyruvate; acetyl-CoA biosynthetic process from pyruvate; acetyl-CoA formation from pyruvate; acetyl-CoA synthesis from pyruvate; oxidative decarboxylation of pyruvate; pyruvate dehydrogenase pathway
Parent terms: is a acetyl-CoA biosynthetic process; is a pyruvate metabolic process; part of aerobic respiration
